# positive regulation of meiosis I

Organism: Saccharomyces cerevisiae S288C
Source: Gene Ontology annotations
Aspect: biological process
Evidence codes: IGI genetic interaction; IMP mutant phenotype

Any process that increases the rate, frequency, or extent of meiosis I, a cell cycle process comprising the steps by which a cell progresses through the first phase of meiosis, in which cells divide and homologous chromosomes are paired and segregated from each other, producing two daughter cells.

Genes annotated directly (2):
- DBF4 (protein serine/threonine kinase activating protein DBF4): involved in, IMP PMID:16319063
- CDC7 (serine/threonine protein kinase CDC7): involved in, IGI with MCM5 PMID:18245451

Identifier: GO:0060903
Parent terms: is a positive regulation of meiotic nuclear division; is a regulation of meiosis I
Regulates: positively regulates meiosis I
